Relations of Homo sapiens TXNRD3 in curated interaction databases, through Pathway Commons

TXNRD3 interacts with ANKRD36B (IntAct/BioGRID) [PMID 32296183]; ATE1 (BioGRID) [PMID 33961781]; BAG2 (BioGRID) [PMID 33961781]; BOLA1 (IntAct/BioGRID) [PMID 32296183]; BOLA2 (BioGRID) [PMID 32296183]; BOLA2B (BioGRID) [PMID 32296183]; CINP (IntAct/BioGRID) [PMID 32296183]; CTNNA3 (IntAct/BioGRID) [PMID 32296183]; FHL2 (IntAct/BioGRID) [PMID 32296183]; H2AC12 (IntAct/BioGRID) [PMID 30021884]; HCCS (BioGRID) [PMID 33961781]; HPCA (BioGRID) [PMID 33961781]; KIF20A (BioGRID) [PMID 31586073]; KLK5 (BioGRID) [PMID 33961781]; NUCB1 (BioGRID) [PMID 33961781]; PACRGL (IntAct/BioGRID) [PMID 32296183]; PUDP (BioGRID) [PMID 33961781]; SNAP29 (IntAct/BioGRID) [PMID 32296183]; SULT1C4 (BioGRID) [PMID 33961781]; TOP3B (BioGRID) [PMID 35748872]; TRIM55 (IntAct/BioGRID) [PMID 31391242]; TRIM63 (IntAct) [PMID 31391242]; UBXN6 (BioGRID) [PMID 33961781]; VIRMA (BioGRID) [PMID 29507755].